Organism: Macaca mulatta
Source: Gene Ontology annotations
Aspect: biological process
Evidence codes: IBA biological aspect of ancestor; IEA electronic annotation

Genes annotated directly (3):
- C11H12orf57 (chromosome 11 C12orf57 homolog): involved in, IBA; IEA
- STK36 (serine/threonine kinase 36): involved in, IEA
- U2AF1L4 (U2 small nuclear RNA auxiliary factor 1 like 4): involved in, IEA

Further genes annotated to more specific terms (5):
ITGB1, JAK2, KAT8, KLF4, VPS54

GO term: post-embryonic development
The process whose specific outcome is the progression of the organism over time, from the completion of embryonic development to the mature structure. See embryonic development.
Identifier: GO:0009791
Parent terms: is a multicellular organismal process; part of multicellular organism development
Child terms with annotated genes: larval development (1); post-embryonic animal morphogenesis (1); post-embryonic hemopoiesis (3)
